GO term: negative regulation of inflammatory response to wounding
Species: Gallus gallus
Database: Gene Ontology annotations
Description: Any process that stops, prevents, or reduces the frequency, rate or extent of the inflammatory response to wounding.
Identifier: GO:0106015
Parent terms: is a negative regulation of inflammatory response; is a regulation of inflammatory response to wounding; is a negative regulation of response to wounding
Regulates: negatively regulates inflammatory response to wounding
Aspect: biological process
Evidence codes: IEA electronic annotation

Genes annotated directly: involved in, IEA (4):
STAT3, EXTL3, PTPN6, DSG2
